Organism: Rattus norvegicus
Source: Rat Genome Database disease ontology annotations
Evidence codes: ISO sequence orthology

Genes annotated directly (1):
- Mau2 (MAU2 sister chromatid cohesion factor): ISO from OMIM

Disease: Cornelia de Lange syndrome 7
A Cornelia de Lange syndrome characterized by a wide range of phenotypes, from classical Cornelia de Lange syndrome to milder presentations, with short stature and microcephaly as major features, that has material basis in heterozygous mutation in the MAU2 gene (614560) on chromosome 19p13.
Identifier: DOID:9009447
Synonyms: CDLS7
Parent terms: is a autosomal dominant disease; is a Cornelia de Lange syndrome
